GOCC_ROD_PHOTORECEPTOR_OUTER_SEGMENT
Mus musculus, MSigDB 2026.2.Mm, GO cellular component

rod photoreceptor outer segment

Exact source: GO:0120200

Members (10):
Ank3, Atp1a4, Cep290, Cnga1, Cngb1, Gucy2f, Rd3, Slc24a1, Spata7, Tmem237
